Organism: Homo sapiens
Source: ChEA3 tissue library, lung
Content: genes co-expressed with the factor in samples of this tissue

Co-expressed genes (300):
RP4-809F18.1, OPCML, BRINP1, LHX9, ZDHHC21, RP3-363L9.1, RP11-535I24.2, STK32A, RP11-210L7.1, XPR1, ITPRID1, TINAG, CDCA4P1, ATP10B, RP11-206P5.2, NCAM2, RPS6P12, AKAP6, CASP10, ST8SIA4, FAM20A, BMP2KL, KCNQ3, RP11-183E9.2, MKRN5P,
CFLAR, RP11-317B3.2, MRTFB, LYST, AC002075.3, PDE4DIP, LPP, APOL6, DPP4, HLA-DQA1, CYP27B1, CTC-431G16.3, SFT2D2, PPP1R12B, KLF8, RP11-1023L17.2, PURA, REV3L, ANK3, SPATA6L, RUNX1, TRPM8, RP11-407A16.1, ZBTB37, REL,
PEAK1, TRIM22, RP11-138C24.2, ALPK1, AC024067.1, ODF2L, XAF1, SPTLC3, NPIPB4, CDKL2, NAALADL2, ABCC9, RP11-9J18.1, RP11-47I22.4, CYP4V2, KCNJ15, HYDIN2, HS3ST5, CIITA, FRK, ABCA9, SZT2, AGO3, DISP1, FBXL20,
ZNF621, ACADSB, RP11-1023L17.1, ELK4, CLN5, B4GALNT2, ZSCAN30, CMYA5, ZNF493, ZNF37BP, GOLGA8N, SHPRH, APOL4, FCRL2, PARP15, SCART1, INTU, FER, DDHD1, ANKRD36BP2, NFX1, ADAMTSL3, ADAM32, CCDC125, C4BPB,
SYNE1, ZNF484, TRIM38, MR1, TSHZ2, FAM241A, ZNF224, RP13-213K19.1, PPM1K, ALOX15P2, SLC9C1, NEGR1, ABCA6, AAK1, RASEF, DDX3P1, ATP9B, TMEM150C, NOPCHAP1, ERVW-1, ZC3H11D, FAM228B, MIPOL1, FBXO15, STARD8,
DCC, TTC34, SULT1B1, PPIP5K2, FSIP2, KCNB1, THUMPD1, DENND1B, KIAA1328, ZNF264, DYNAP, ZNF471, ACSM2A, RP11-536C10.3, ZNF445, ADGRF1, KPNA5, SNX30, ARRDC3, EPB41L4A, MCTP2, INPP5B, TIGD1, XIAP, ZNF83,
HTRA4, CYB5R4, SCD5, ACOT11, CFAP69, LOXL4, STARD9, OCLN, ASPA, ZMYM6, NAPG, OPHN1, ARPIN, DMD, STK33, TMEM212, ASB3, ZNF506, ZDHHC15, DOP1A, WTIP, CYP46A1, RP11-526A4.1, NEDD4, AL023806.1,
EPPIN, PIK3C3, ANGEL2, EFCAB3, N4BP2L2, RPAP2, CACNB4, LINC02898, HELB, EYS, REDIC1, ARHGAP20, GADL1, TBC1D8B, MYLK3, ATP10A, GOLGA8J, IGIP, MAB21L3, UNC80, KIAA0825, AP002962.1, STXBP1, RP11-749H20.3, TMEM182,
MPV17L, TEX9, TBC1D32, GRK3, RP11-484L7.2, CAPS2, HTN1, UHRF2P1, CCDC169, HOOK3, GK5, NAIP, PGR, ZBTB18, PGBD2, TTC39B, PGM5P2, CYSLTR1, YBX1P7, GOLGA6L4, STK3, CCDC122, SPP2, GLIPR1L2, MYORG,
TOR1AIP2, PHKBP2, ZNF124, SERPINA10, USP33, ZNF670-ZNF695, SNX29, DNAH8, ZNF280D, COL28A1, ZNF519, SOD2, PLEKHA1, ZNF562, ATXN3, KCNC4, SVIL, VPS13B, NIPAL2, ARSD, WDPCP, CECR7, TECRL, HLA-L, BLOC1S6,
PCDHA4, TCAF2, CTC-490E21.13, SLC30A4, FAM153A, NXNL2, HTN3, GSTM2, RP1-76C18.1, DDX60L, CCDC30, FGF13, CSPG4P12, CYP3A5, LDHAL6CP, OR4A14P, KCNE4, RP11-526D8.7, IGFL4, MTRFR, SHC4, RDH16, SYNE3, TMEM132B, EFCAB6,
CYB5R5, FNIP2, RP11-153M7.3, CFAP54, ORC4, TEX35, GBP4, RPS6KA5, TTC7B, ZNF429, SPG11, TMEM106B, ARMCX4, FPGT-TNNI3K, SLC5A3, GOLGA2P5, CHP2, PKD1L1, ALG11, FCRL5, PCDH15, SLC38A9, ANKRD20A3P, GSG1, BAZ2B

Transcription factor: ESR1 (estrogen receptor 1)
